Organism: Candida albicans SC5314
Source: Candida Genome Database phenotype annotations

Genes whose perturbation gives this phenotype (1):
- HOG1 (mitogen-activated protein kinase): null, homozygous diploid, classical genetics, abnormal cell wall glucan content PMID:16467475

Phenotype: chemical compound accumulation: abnormal (glucan)
Parent terms: is a chemical compound accumulation: abnormal
